# Cdk12

Organism: Mus musculus
Source: miEAA, NPInter mature

microRNAs (10):
mmu-miR-106b-3p, mmu-miR-210-3p, mmu-miR-294-3p, mmu-miR-346-5p, mmu-miR-450a-2-3p, mmu-miR-466h-5p, mmu-miR-466j, mmu-miR-494-3p, mmu-miR-6361, mmu-miR-695
